Organism: Rattus norvegicus
Source: Gene Ontology annotations
Aspect: molecular function
Evidence codes: EXP inferred from experiment; IEA electronic annotation; ISO sequence orthology

Genes annotated directly (1):
- Ddc: enables, EXP PMID:11358515; EXP PMID:8889823; IEA; ISO

GO term: 5-hydroxy-L-tryptophan decarboxylase activity
Catalysis of the reaction: 5-hydroxy-L-tryptophan + H+ = CO2 + serotonin.
Identifier: GO:0036467
Parent terms: is a aromatic-L-amino-acid decarboxylase activity
